# DLX1 (distal-less homeobox 1)

Organism: Homo sapiens
Source: ChEA3 tissue library, pancreas
Content: genes co-expressed with the factor in samples of this tissue

Co-expressed genes (300):
CDCA7, WDR75, GART, ECT2, CYB5B, NUP155, NDC1, DUXAP8, CHEK2, SHCBP1, FAM86JP, INTS13, NDC80, MSH2, GMPS, GABRD, NUF2, ERCC6L, GBX2, RAET1K, DKC1, NPM1, LRPPRC, TRIP13, SIX1,
SMS, C1QL4, SMC4, BUB1, FSD1, PARPBP, NOC3L, GPSM2, ANAPC1, DEPDC1, CENPI, GEMIN5, PPAT, CCT4, MELK, DTL, CKAP2, PKD1L1, HMMR, C5orf34, TTK, ZNF280A, DHX33, ZIC5, DLGAP5,
TOPBP1, PAICS, RP3-468K18.6, AIFM1, FBXO5, VIM, HOXB8, DLX4, ARMC12, GOLGA8H, NCAPG, CCNA2, PCOLCE2, NEMP1, MCM6, PTCD3, NEK2, ATIC, KIF14, HSPD1, ISM2, RFC3, PRMT3, TFAP2A, SPRY4,
ANLN, CDCA2, PLK4, EEF1E1P1, GNL3LP1, KIF11, UTP14A, KIF18A, SPDL1, CD109, DHFR, ZMYM1, ICAM5, TYMS, WDR12, OSR1, C12orf56, XPO1, ZNF887P, BUB1B, KIF23, AUNIP, HASPIN, GPAT3, SLC38A2,
CHEK1, DESI2, RP11-178C3.8, NUSAP1, ANKRD34B, RTTN, TUFM, UHRF1, RUVBL1, DLX2, RUMY1, HJURP, ADAM11, MYC, PHLDA1, RAD54B, IMMT, THOC3, MCM10, FMNL2, RNF182, SCML2, CKAP5, CIP2A, ACOT7,
ARHGAP11A, HEATR1, SPACDR, PDHA1, ASPM, DBF4, GNRH1, DDX47, PBK, EPOP, RSPO4, NCAPG2, SGO2, GJC1, PRRT4, CSE1L, KIF4A, YARS2, KPNA2, ADORA2B, WDHD1, P2RX5, RRP1B, LIN9, EME1,
PPIA, MND1, MTHFD1, DONSON, DSCC1, MTFR2, MRPL30, HENMT1, BIRC5, RUMY4, FARSB, PRAME, SLC35F2, STIL, NT5E, KIF2C, OTX1, MYPN, BNIP3P11, RP11-562I5.1, SHC3, HOXB9, SRPK1, BZW2, RP11-864G5.1,
POLQ, BRINP3, GLO1, EXO1, KNSTRN, NOLC1, POLR1B, AURKA, CPSF3, POGLUT3, FEZ2, IGF2BP3, AC083899.3, SEMA3A, CKAP2L, CDK1, USP39, EIF2S2, ETV5, MCCC2, GINS1, SLC7A5P1, PNPT1, CGREF1, RFC4,
RAD51AP1, OLA1, AC011290.5, NKX2-5, RASSF8, RP11-575G13.2, CDC20P1, RP11-381E24.1, FAM216A, FIGNL1, PDHX, SIX4, COL6A4P1, RYK, NCAPH, KPNA4, CDC7, ZNF217, CYP4F22, PRPS2, EREG, SLC45A1, NLN, LMNB2, NEMP2,
PRRX2, ALDH7A1, UCK2, ULBP3, SLC16A1, ACTL6A, ANP32E, BCL2L12, RFWD3, PRKDC, HTR6, DKKL1, WDR3, PHB1, DDIAS, ESCO2, SUPV3L1, SEMA3C, MIS18A, TOP2A, PMS2P10, HNRNPA1P10, NOB1, GTPBP4, MAD2L1,
ERI1, ORC1, SNX18P7, MRPS35, CCNB1, RPA1, CABYR, DFFA, MCTS2, MRPS27, KIF20B, SKA1, EIF2S3, NSUN2, TCFL5, IL27RA, MOK, RP11-550F7.1, HNRNPA2B1, COLGALT1, RUMY3, PHB2, SBK3, SLC25A1P5, GS1-393G12.13,
SPAG5, TSSK5P, ZWILCH, SEH1L, CBX3, RAD54L, RDM1, RACGAP1, RP3-382I10.7, KIF20A, TRIM55, TBC1D3P1, IL12A, CENPN, UTP15, BUB3, RPE, TSR1, ERCC1, CSPG5, LIPA, MRPL3, CCNB2, OSR2, UPK1A
